Organism: Danio rerio
Source: Alliance of Genome Resources disease annotations
Evidence codes: IEA electronic annotation

Associated genes (2):
- asah1a (N-acylsphingosine amidohydrolase 1a): implicated via orthology, IEA based on ASAH1 (Hsa), Asah1 (Mmu)
- asah1b (N-acylsphingosine amidohydrolase 1b): implicated via orthology, IEA based on ASAH1 (Hsa), Asah1 (Mmu)

Disease: spinal muscular atrophy with progressive myoclonic epilepsy
A motor neuron disease characterized by severe and progressive myoclonic epilepsy and lower-motor-neuron disease that has material basis in homozygous or compound heterozygous mutation in the ASAH1 gene on chromosome 8p22.
Identifier: DOID:0111527
Synonyms: hereditary myoclonus and progressive distal muscular atrophy; hereditary myoclonus-progressive distal muscular atrophy syndrome; hereditary myoclonus with progressive distal muscular atrophy; Jankovic Rivera syndrome; SMA-PME; SMAPME
Parent terms: is a autosomal recessive disease; is a childhood spinal muscular atrophy; is a distal myopathy; is a progressive myoclonus epilepsy
